Pathway: Nucleotide Excision Repair
Species: Rattus norvegicus
Database: Reactome, Enrichment Map gene sets
Identifier: R-RNO-5696398.1
Note: members projected from human orthologs

Genes (100):
AC109542.1, Actb, Actl6a, Actr5, Actr8, Aqr, Ccnh, Cdk7, Cetn2, Chd1l, Cops2, Cops3, Cops4, Cops5, Cops6, Cops7a, Cops7b, Cops8, Cul4a, Cul4b, Ddb1, Ddb2, Ercc1, Ercc2, Ercc3,
Ercc4, Ercc5, Ercc6, Gps1, Gtf2h1, Gtf2h2, Gtf2h3, Gtf2h5, Ino80, Ino80b, Ino80c, Ino80d, Ino80e, Isy1, Lig1, Lig3, LOC120098305, Mcrs1, Mnat1, Nfrkb, Parp1, Parp2, Pcna, Pias1, Pias3,
Pold1, Pold2, Pold3, Pold4, Pole, Pole2, Pole3, Pole4, Polk, Polr2a, Polr2b, Polr2c, Polr2d, Polr2e, Polr2f, Polr2g, Polr2i, Polr2j, Prpf19, Rad23a, Rad23b, Rbx1, Rfc1, Rfc2, Rfc3,
Rfc4, Rfc5, Rpa1, Rpa2, Rpa3, Rps27a, Ruvbl1, Sumo1, Sumo2, Sumo3, Tcea1, Tfpt, Ubb, Ubbl1, Ubc, Ube2i, Usp45, Usp7, Uvssa, Xab2, Xpa, Xpc, Xrcc1, Yy1, Zfp830
